# Recombination iModulon

Organism: Pseudomonas syringae pv. tomato DC3000
Source: iModulonDB, dataset modulome
Method: independent component analysis of an RNA expression compendium
Expression variance explained: 3.60%

Member genes:
- PSPTO_0024: hypothetical protein
- tcmP (PSPTO_0050): three-Cys-motif partner protein TcmP
- PSPTO_0097: DUF1127 domain-containing protein [Function unknown]
- PSPTO_0298: recombinase family protein [Replication, recombination and repair]
- PSPTO_0477: hypothetical protein
- virB5 (PSPTO_0531): P-type DNA transfer protein VirB5 [Intracellular trafficking, secretion, and vesicular transport]
- PSPTO_RS02775: hypothetical protein
- PSPTO_0532: EexN family lipoprotein
- PSPTO_0585: hypothetical protein
- adhC (PSPTO_1558): S-(hydroxymethyl)glutathione dehydrogenase/class III alcohol dehydrogenase [Energy production and conversion]
- ohr (PSPTO_1767): organic hydroperoxide resistance protein [Post-translational modification, protein turnover,and chaperones]
- sdaA (PSPTO_1886): L-serine ammonia-lyase [Amino acid transport and metabolism]
- PSPTO_2057: ribonuclease E inhibitor RraB [Function unknown]
- PSPTO_2076: hypothetical protein
- PSPTO_2078: hypothetical protein
- PSPTO_RS11155: DUF1534 domain-containing protein
- PSPTO_2319: recombinase family protein [Replication, recombination and repair]
- rbsC-2 (PSPTO_2400): ABC transporter permease [Inorganic ion transport and metabolism]
- PSPTO_2401: transketolase [Carbohydrate transport and metabolism]
- PSPTO_2402: transketolase [Carbohydrate transport and metabolism]
- PSPTO_2426: IS5-like element ISPssy family transposase [Replication, recombination and repair]
- PSPTO_2737: gamma-carboxygeranoyl-CoA hydratase [Lipid transport and metabolism]
- PSPTO_2738: methylcrotonoyl-CoA carboxylase [Lipid transport and metabolism]
- PSPTO_2739: isovaleryl-CoA dehydrogenase [Energy production and conversion]
- PSPTO_RS14605: DAK2 domain-containing protein [Function unknown]
- syrR (PSPTO_2828): helix-turn-helix transcriptional regulator [Transcription]
- syfA (PSPTO_2829): non-ribosomal peptide synthetase [Secondary metabolites biosynthesis, transport, and catabolism]
- vanA (PSPTO_2904): aromatic ring-hydroxylating dioxygenase subunit alpha [Inorganic ion transport and metabolism]
- vanB (PSPTO_2905): oxidoreductase [Energy production and conversion]
- PSPTO_3017: LacI family DNA-binding transcriptional regulator [Transcription]
- PSPTO_3077: alkene reductase [Energy production and conversion]
- PSPTO_RS16010: hypothetical protein [Cell wall/membrane/envelope biogenesis]
- PSPTO_3110: DNA-binding protein [Function unknown]
- PSPTO_3617: winged helix DNA-binding protein [Transcription]
- PSPTO_3618: FUSC family protein [Function unknown]
- PSPTO_RS18945: DUF1534 domain-containing protein
- PSPTO_RS18950: DUF1534 domain-containing protein
- PSPTO_3748: HlyD family efflux transporter periplasmic adaptor subunit [Defense mechanisms]
- PSPTO_3749: MarR family transcriptional regulator [Transcription]
- PSPTO_RS21700: hypothetical protein
- PSPTO_4580: hypothetical protein
- PSPTO_RS23775: hypothetical protein [Function unknown]
- hopAD1 (PSPTO_4691): effector protein hopAD1 [Secondary metabolites biosynthesis, transport, and catabolism]
- hrpB (PSPTO_RS24530): ATP-dependent helicase HrpB [Replication, recombination and repair]
- PSPTO_5632: ClbS/DfsB family four-helix bundle protein
- PSPTO_RS24930: hypothetical protein
- PSPTO_RS25445: DUF1534 domain-containing protein
- PSPTO_RS25695: helix-turn-helix domain-containing protein
- PSPTO_5025: hypothetical protein
- PSPTO_RS25995: immunity protein Imm5
- PSPTO_5267: transcriptional repressor [Transcription]
- PSPTO_5528: N-acetylmuramoyl-L-alanine amidase [Cell wall/membrane/envelope biogenesis]
- PSPTOB0020: hypothetical protein
- PSPTOB0024: recombinase family protein [Replication, recombination and repair]
- PSPTOB0025: type II toxin-antitoxin system RelE/ParE family toxin [Function unknown]
- PSPTOB0035: CopG family transcriptional regulator
- PSPTOB0043: MFS transporter [Amino acid transport and metabolism]
- PSPTOB0070: hypothetical protein
- PSPTOA0021: recombinase family protein [Replication, recombination and repair]
- PSPTOA0028: CopG family transcriptional regulator

Function: Recombinases family proteins, several genes of unknown function
Category: Stress Response
